duodenum (part 2 of 2)
Mus musculus, Alliance of Genome Resources curated wild-type expression

Identifier: EMAPA:18852
Parent terms: part of gut; part of small intestine
Child terms with annotated genes: foregut duodenum (30); midgut derived duodenum (27); foregut-midgut junction duodenum (6); duodenal papilla (2); duodenum epithelium (67); duodenum vascular element (1); duodenum mucosa (67); duodenum submucosa (3); duodenum muscularis (1); duodenum mesenchyme (20); crypt of Lieberkuhn of duodenum (2)
Aspect: anatomical structure

Genes expressed here, continued:
- Rpsa: (TS28, RT-PCR)
- Sox6: (TS28, RT-PCR)
- Acta1: (TS28, RT-PCR)
- Ptger3: (TS28, RT-PCR)
- Rgcc: (TS28, knock-in reporter) PMID:24194600
- Id1: (TS28, RT-PCR)
- Ube2h: (TS28, RT-PCR)
- Socs1: (TS28, knock-in reporter) PMID:24194600
- Kcna1 (potassium voltage-gated channel, shaker-related subfamily, member 1): (TS28, knock-in reporter) PMID:24194600
- Rras: (TS28, RT-PCR)
- Hccs (holocytochrome c synthetase): (TS28, RT-PCR)
- Ptprh: (TS28, western) PMID:19170756; (TS28, northern) PMID:19170756
- Fadd: (TS28, RT-PCR)
- H3f3b: (TS28, knock-in reporter) PMID:24194600
- Herpud2: (TS28, knock-in reporter) PMID:24194600
- Ino80b: (TS28, knock-in reporter) PMID:24194600
- Prdx3 (peroxiredoxin 3): (TS28, RT-PCR)
- Utrn: (TS28, RT-PCR)
- Mrpl47: (TS28, knock-in reporter) PMID:24194600
- Nr2c2: (TS28, RT-PCR)
- Slc39a5: (TS28, knock-in reporter) PMID:24194600
- Abi3bp: (TS28, knock-in reporter) PMID:24194600
- Ltbp3: (TS26, RNA in situ) PMID:25669657
- Mapk1: (TS28, RT-PCR)
- Plcb2: (TS28, RT-PCR) PMID:24367558
- Ephb3: (TS26, RT-PCR) PMID:19394326
- Shc3: (TS28, RT-PCR)
- Brwd1: (TS20, immunohistochemistry) PMID:12889071
- C9orf72: (TS28, knock-in reporter) PMID:24194600
- Slc35g1: (TS28, knock-in reporter) PMID:24194600
- Ntn1: (TS21, RNA in situ) PMID:12798294
- Prkca: (TS28, RT-PCR)
- Apoe: (TS28, RT-PCR)
- Fgfr1: (TS28, RT-PCR)
- F8: (TS28, RT-PCR)
- Smarcd2: (TS28, knock-in reporter) PMID:24194600
- Actg1: (TS28, knock-in reporter) PMID:24194600
- Rnf10: (TS28, knock-in reporter) PMID:24194600
- Rad21: (TS28, RT-PCR)
- Synm: (TS28, knock-in reporter) PMID:24194600
- Gla: (TS28, RT-PCR)
- Rabl6: (TS28, knock-in reporter) PMID:24194600
- Phtf1: (TS28, knock-in reporter) PMID:24194600
- Htr3a: (TS28, RT-PCR)
- Xrcc1: (TS28, RT-PCR)
- Vil1: (TS28, RT-PCR); (TS17, immunohistochemistry) PMID:2686960
- Ckb: (TS28, knock-in reporter) PMID:24194600
- Chrdl1: (TS28, RNA in situ) PMID:11401399
- Itpk1: (TS28, knock-in reporter) PMID:19482943
- Slc39a7: (TS28, knock-in reporter) PMID:24194600
- Lama4: (TS28, knock-in reporter) PMID:24194600
- Spata2 (spermatogenesis associated 2): (TS28, knock-in reporter) PMID:24194600
- Ccr5: (TS28, RT-PCR)
- Cel: (TS28, RT-PCR)
- Ccr2: (TS28, RT-PCR)
- Prpf18: (TS28, knock-in reporter) PMID:24194600
- Tnfsf10: (TS28, knock-in reporter) PMID:24194600
- Cd79b: (TS28, RT-PCR)
- Hbb-bh2: (TS28, knock-in reporter) PMID:24194600
- Slfn1: (TS28, knock-in reporter) PMID:24194600
- Sstr4: (TS28, RT-PCR)
- Zfp36l1: (TS28, RT-PCR)
- Gpr65: (TS28, RT-PCR)
- Peli1: (TS28, knock-in reporter) PMID:24194600
- Calhm2: (TS28, knock-in reporter) PMID:24194600
- Asah2: (TS28, immunohistochemistry) PMID:14557071; (TS28, western) PMID:14557071
- Mbd6: (TS28, knock-in reporter) PMID:24194600
- Ret: (TS28, RT-PCR)
- Rida: (TS28, RT-PCR)
- Ccdc88c: (TS28, knock-in reporter) PMID:24194600
- Nos3: (TS28, RT-PCR)
- Sstr3: (TS28, RT-PCR)
- Tfb2m: (TS28, RT-PCR)
- Gsdme: (TS28, RT-PCR)
- Isl1: (TS23, knock-in reporter) PMID:23906961; (TS28, immunohistochemistry) PMID:21220053; 1 more
- Akt1: (TS28, RT-PCR)
- Prlr: (TS28, RT-PCR)
- Ccnd1: (TS28, RT-PCR)
- Malrd1: (TS27, RNA in situ) PMID:23747249; (TS28, RT-PCR) PMID:23747249; 1 more
- Myh11: (TS28, RT-PCR)
- Ptma: (TS28, knock-in reporter) PMID:24194600
- Cd8a: (TS28, RT-PCR)
- Inpp5e: (TS28, knock-in reporter) PMID:24194600
- Trac: (TS28, RT-PCR)
- Uts2 (urotensin 2): (TS28, knock-in reporter) PMID:24194600
- Pcgf2 (polycomb group ring finger 2): (TS28, knock-in reporter) PMID:24194600
- Trp53: (TS28, RT-PCR)
- Cep97: (TS28, knock-in reporter) PMID:24194600
- Kcnj2: (TS28, RT-PCR)
- Bcl2: (TS28, RT-PCR)
- Ptpn11: (TS28, RT-PCR)
- Rln1: (TS28, knock-in reporter) PMID:24194600
- Bcl6: (TS28, RT-PCR)
- Pafah1b3: (TS28, RT-PCR)
- Jund: (TS28, RT-PCR)
- Gpa33: (TS28, northern) PMID:10960348
- Gprc5b: (TS28, knock-in reporter) PMID:24194600
- Sfrp5: (TS24, RNA in situ) PMID:19877272; (TS22, RNA in situ) PMID:19877272
- Lamb3 (laminin, beta 3): (TS28, RT-PCR)
- Stat5b: (TS28, RT-PCR)
- Ros1 (Ros1 proto-oncogene, receptor tyrosine kinase): (TS28, RNase protection) PMID:1638975
- Slc23a3: (TS28, RT-PCR)
- Itgb2: (TS28, RT-PCR)
- Tubb5: (TS28, RT-PCR)
- Gnb3: (TS28, RT-PCR) PMID:24367558
- Jup: (TS28, RT-PCR)
- Neurog3: (TS25, RT-PCR) PMID:12702762
- Slc1a2 (solute carrier family 1 (glial high affinity glutamate transporter), member 2): (TS28, RT-PCR)
- P4hb (prolyl 4-hydroxylase, beta polypeptide): (TS28, knock-in reporter) PMID:24194600
- Mdm2: (TS28, RT-PCR)
- Cdk5 (cyclin dependent kinase 5): (TS28, RT-PCR)
- Mpzl1: (TS28, knock-in reporter) PMID:24194600
- Wnt3: (TS28, RT-PCR)
- Grb2: (TS28, RT-PCR)
- Fam184b: (TS28, knock-in reporter) PMID:24194600
- Phpt1: (TS28, knock-in reporter) PMID:24194600
- Ache: (TS28, RT-PCR)
- Phc3: (TS28, knock-in reporter) PMID:24194600
- Stra6l: (TS28, knock-in reporter) PMID:24194600
- Rbpms: (TS28, RT-PCR) PMID:40602408
- Lgr4: (TS28, knock-in reporter) PMID:21508962; (TS27, knock-in reporter) PMID:21508962
- Mcm7 (minichromosome maintenance complex component 7): (TS28, RT-PCR)
- Sst: (TS28, knock-in reporter) PMID:24194600
- Snai2: (TS28, knock-in reporter) PMID:24194600
- Lpp: (TS28, knock-in reporter) PMID:24194600
- Adamts15: (TS28, knock-in reporter) PMID:24194600
- Nr3c1: (TS28, RT-PCR) PMID:30698747
- Epcam (epithelial cell adhesion molecule): (TS27, immunohistochemistry) PMID:35493520
- Glrp1: (TS28, RT-PCR)
- Dtx3l: (TS28, RNA in situ) PMID:18069692
- Adamts9: (TS28, knock-in reporter) PMID:24194600
- Hmx2: (TS28, knock-in reporter) PMID:24194600
- Higd2a: (TS28, knock-in reporter) PMID:24194600
- Anxa5: (TS28, RT-PCR)
- Myo1a: (TS28, western) PMID:9933937
- Smim8: (TS28, knock-in reporter) PMID:24194600
- Retreg1 (reticulophagy regulator 1): (TS28, northern) PMID:19838196
- Prkcd: (TS28, RT-PCR)
- D1Pas1: (TS28, knock-in reporter) PMID:24194600
- Mapre1: (TS28, RT-PCR)
- Plpp6: (TS28, knock-in reporter) PMID:24194600
- Ctcf: (TS28, RT-PCR)
- Mylk: (TS28, western) PMID:8764148
- Gal: (TS28, knock-in reporter) PMID:24194600; (TS28, RT-PCR)
- Tfec (transcription factor EC): (TS28, knock-in reporter) PMID:24194600
- Tjp1: (TS28, RT-PCR)
- Rbp4: (TS28, knock-in reporter) PMID:24194600
- Hspa1l: (TS28, RT-PCR)
- Gpt: (TS28, knock-in reporter) PMID:24194600
- Ywhaq: (TS28, RT-PCR)
- Lcp1: (TS17, immunohistochemistry) PMID:2686960
- Inf2: (TS28, knock-in reporter) PMID:24194600
- Lama1: (TS20, immunohistochemistry) PMID:8573717
- Adam2: (TS28, RT-PCR)
- Fgf2: (TS24, immunohistochemistry) PMID:11819092
- Prg3: (TS28, knock-in reporter) PMID:24194600
- Reg2: (TS28, knock-in reporter) PMID:24194600
- Insl5: (TS28, RT-PCR) PMID:27069866
- Ei24: (TS28, RT-PCR)
- Lpar1: (TS28, RT-PCR)
- Lmnb1: (TS28, RT-PCR)
- Onecut1 (one cut domain, family member 1): (TS25, RT-PCR) PMID:12702762; (TS23, immunohistochemistry) PMID:11934848
- Faf1: (TS28, RT-PCR)
- Apln: (TS28, knock-in reporter) PMID:24194600
- Cd40 (CD40 antigen): (TS28, RT-PCR)
- Nkx6-2: (TS24, RNA in situ) PMID:16326147; (TS17, knock-in reporter) PMID:16297379
- Ncoa5: (TS28, knock-in reporter) PMID:24194600
- Hhip: (TS28, knock-in reporter) PMID:12917290; (TS26, knock-in reporter) PMID:12917290
- Hspg2: (TS28, RT-PCR)
- Plcg1: (TS28, RT-PCR)
- Pls3: (TS17, immunohistochemistry) PMID:2686960
- Gria2: (TS28, RT-PCR)
- Apc: (TS28, RT-PCR)
- Tmem174: (TS28, knock-in reporter) PMID:24194600
- Cul5: (TS28, knock-in reporter) PMID:24194600
- Crhr2 (corticotropin releasing hormone receptor 2): (TS28, RT-PCR) PMID:15514029
- Hspa5: (TS28, RT-PCR)
- Cox4i1: (TS28, RT-PCR)
- Frk: (TS28, RT-PCR)
- Septin6: (TS28, knock-in reporter) PMID:24194600
- Ddx3x: (TS28, RT-PCR)
- Slc6a9: (TS28, RT-PCR)
- Ube3c: (TS28, knock-in reporter) PMID:24194600
- Ubxn2a: (TS28, knock-in reporter) PMID:24194600
- Tnf: (TS28, RT-PCR)
- Eef1a1: (TS28, RT-PCR)
- Vcl: (TS28, RT-PCR)
- Nf1: (TS28, RT-PCR)
- Slc6a13: (TS28, RT-PCR)
- Prkar2a (protein kinase, cAMP dependent regulatory, type II alpha): (TS28, RT-PCR)
- Lep (leptin): (TS28, RT-PCR)
- Aurkb: (TS28, RT-PCR)
- Cd4: (TS28, RT-PCR)
- Mki67: (TS28, immunohistochemistry) PMID:21220053; (TS26, immunohistochemistry) PMID:9670011
- Flii: (TS28, knock-in reporter) PMID:24194600
- Gli1: (TS22, RT-PCR) PMID:19877272; (TS22, knock-in reporter) PMID:19877272; 2 more
- Nkx6-3: (TS24, RNA in situ) PMID:16326147; (TS17, RNA in situ) PMID:16297379
- Pcp4l1: (TS28, knock-in reporter) PMID:24194600
- Map4k2 (mitogen-activated protein kinase kinase kinase kinase 2): (TS28, RT-PCR)
- Gdnf: (TS28, RT-PCR)
- Chgb: (TS28, RT-PCR)
- Casc3: (TS28, knock-in reporter) PMID:24194600
- Lepr: (TS28, RT-PCR)
- Cd7: (TS28, RT-PCR)
- Map2k6 (mitogen-activated protein kinase kinase 6): (TS28, RT-PCR)
- Fkbp5: (TS28, RT-PCR)
- Il2rg: (TS28, RT-PCR)
- Atf6b: (TS28, knock-in reporter) PMID:24194600
- Rnf186: (TS28, knock-in reporter) PMID:24194600
- Tead4: (TS23, RNA in situ) PMID:8702974
- Fzd2: (TS28, northern) PMID:10903145; (TS28, knock-in reporter) PMID:24194600
- Cdan1: (TS28, knock-in reporter) PMID:24194600
- Dvl3 (dishevelled segment polarity protein 3): (TS28, RT-PCR)
- Jak2 (Janus kinase 2): (TS28, RT-PCR)
- Tmem106b: (TS28, knock-in reporter) PMID:24194600
- Ccna2: (TS28, RT-PCR)
- Sik1: (TS28, knock-in reporter) PMID:24194600
- Dram1: (TS28, knock-in reporter) PMID:24194600
- Kdr: (TS24, immunohistochemistry) PMID:41015105
- Hspa4l: (TS28, RT-PCR)
- Scn8a: (TS28, RT-PCR) PMID:22875929
- Prkcz (protein kinase C, zeta): (TS28, RT-PCR)
- Bmi1: (TS28, knock-in reporter) PMID:24194600
- Mtnr1a: (TS28, RT-PCR)
- Ywhah: (TS28, RT-PCR)
- Laptm5: (TS28, RT-PCR)
- Adcy6: (TS28, knock-in reporter) PMID:24194600
- Psmf1: (TS28, knock-in reporter) PMID:24194600
- Notch1: (TS28, RT-PCR)
- Nr2e3: (TS25, RT-PCR) PMID:16971476
- Lgr5: (TS26, RT-PCR) PMID:19394326; (TS28, knock-in reporter) PMID:27510977; 1 more
- Prdm10 (PR domain containing 10): (TS28, RT-PCR) PMID:20132732
- Rras2 (RAS oncogene related 2): (TS28, RT-PCR) PMID:22535521
- Fth1: (TS28, knock-in reporter) PMID:24194600
- Ddit3: (TS28, knock-in reporter) PMID:24194600
- Bcar1: (TS28, RT-PCR)
- Ppp4r2: (TS28, knock-in reporter) PMID:24194600
- Afap1l2: (TS28, knock-in reporter) PMID:24194600
- Mag (myelin-associated glycoprotein): (TS28, RT-PCR)
- Mat2a: (TS28, knock-in reporter) PMID:24194600
- Tmed10: (TS28, knock-in reporter) PMID:24194600
- Elf3: (TS28, knock-in reporter) PMID:24194600
- Gpx1 (glutathione peroxidase 1): (TS28, knock-in reporter) PMID:24194600
- Crip1 (cysteine-rich protein 1): (TS28, RT-PCR)
- F7: (TS28, RT-PCR)
- Itgb4: (TS28, RT-PCR); (TS20, immunohistochemistry) PMID:8573717
- Ssc5d: (TS28, RT-PCR) PMID:21217009; (TS28, immunohistochemistry) PMID:21217009
- Tubb2a: (TS28, RT-PCR)
- Abi1: (TS28, RT-PCR)
- Klk1b4 (kallikrein 1-related pepidase b4): (TS28, RT-PCR)
- Prap1: (TS28, RT-PCR)
- Sacm1l (SAC1 suppressor of actin mutations 1-like (yeast)): (TS28, knock-in reporter) PMID:24194600
- Hoxc8: (TS28, RT-PCR)
- Rara: (TS28, RT-PCR)
- Elf5: (TS24, northern) PMID:9840936
- Atrn: (TS28, knock-in reporter) PMID:24194600
- Cp: (TS28, RT-PCR)
- Gas1: (TS28, RT-PCR)
- Tgif1: (TS20, RNA in situ) PMID:8901052; (TS26, RT-PCR) PMID:15749073
- Dgcr2: (TS28, RT-PCR)
- mt-Nd3: (TS28, RT-PCR)
- Rasd1: (TS28, knock-in reporter) PMID:24194600
- Grhl2: (TS25, RNA in situ) PMID:16831572
- Slc6a12: (TS28, RT-PCR)
- Slc25a25: (TS28, knock-in reporter) PMID:24194600
- Wnt5b: (TS28, knock-in reporter) PMID:24194600
- Htr1a: (TS28, RT-PCR)
- Gad1: (TS28, RT-PCR)
- Prkch: (TS28, RT-PCR)
- Abcb1b (ATP-binding cassette, sub-family B member 1B): (TS28, western) PMID:8547326; (TS28, immunohistochemistry) PMID:8547326
- Ada: (TS28, RT-PCR)
- Edn1 (endothelin 1): (TS28, RT-PCR)
- Lrat: (TS28, knock-in reporter) PMID:24194600
- Usp10: (TS28, RT-PCR)
- Abcg1: (TS28, RT-PCR)
- Sdf4: (TS28, RT-PCR)
- Ager: (TS28, RT-PCR)
- Tas2r108: (TS28, RT-PCR) PMID:24367558
- Flot2: (TS28, RT-PCR)
- Igh-V7183: (TS28, RT-PCR)
- Mcl1: (TS28, RT-PCR)
- Krt5: (TS28, knock-in reporter) PMID:24194600
- Tm4sf4: (TS28, knock-in reporter) PMID:24194600; (TS22, RNA in situ) PMID:21854845
- Oxtr: (TS28, knock-in reporter) PMID:24194600
- Sox5: (TS28, RT-PCR)
- Tdo2: (TS28, knock-in reporter) PMID:24194600
- Nin: (TS28, knock-in reporter) PMID:24194600
- Map3k1: (TS28, RT-PCR)
- Prkacb: (TS28, RT-PCR)
- Mcoln3: (TS28, RT-PCR) PMID:25521295
- Frat2: (TS28, knock-in reporter) PMID:15681612
- Atp13a2: (TS28, knock-in reporter) PMID:24194600
- Ghrh: (TS28, RT-PCR)
- Lrrc8a: (TS28, knock-in reporter) PMID:24194600
- Atp6v0a4: (TS28, knock-in reporter) PMID:24194600
- Bnip5: (TS28, knock-in reporter) PMID:24194600
- Ranbp2: (TS28, knock-in reporter) PMID:24194600
- Itga3: (TS28, RT-PCR)
- Notch4: (TS28, RT-PCR)
- S100a6: (TS28, knock-in reporter) PMID:24194600
- Egf: (TS28, RT-PCR)
- Klf9: (TS28, knock-in reporter) PMID:24194600
- Hnf4g: (TS20, immunohistochemistry) PMID:31345929; (TS26, immunohistochemistry) PMID:31345929; 4 more
- Pla2g2c: (TS28, RT-PCR)
- Cfap68: (TS28, knock-in reporter) PMID:24194600
- Abcg8: (TS28, knock-in reporter) PMID:24194600
- Tsg101: (TS28, RT-PCR)
- Hspb1: (TS28, RT-PCR)
- St8sia1: (TS28, RT-PCR)
- Klf3: (TS28, RT-PCR)
- Ddrgk1: (TS28, knock-in reporter) PMID:24194600
- Gip: (TS26, immunohistochemistry) PMID:15486225
- Apom (apolipoprotein M): (TS28, knock-in reporter) PMID:24194600
- Defa4: (TS26, RNA in situ) PMID:19394326
- Fgd1: (TS28, RT-PCR)
- Cd47: (TS28, RT-PCR)
- Fads1: (TS28, knock-in reporter) PMID:24194600
- Fas: (TS28, RT-PCR)
- Vip: (TS28, RT-PCR)
- Pdk4: (TS28, knock-in reporter) PMID:24194600
- Smarca4 (SWI/SNF related, matrix associated, actin dependent regulator of chromatin, subfamily a, member 4): (TS27, immunohistochemistry) PMID:27510977; (TS24, immunohistochemistry) PMID:27510977; 1 more
- Rps29: (TS28, RT-PCR)
- Tcf7l1: (TS28, northern) PMID:9488439
- Txndc5: (TS28, knock-in reporter) PMID:24194600
- Glp1r: (TS25, RT-PCR) PMID:12702762
- Igf1r: (TS28, RT-PCR)
- Snx27: (TS28, knock-in reporter) PMID:24194600
- Tac2: (TS28, RT-PCR)
- Tubb4a (tubulin, beta 4A class IVA): (TS28, RT-PCR)
- Cdc42: (TS28, RT-PCR)
- Onecut3: (TS28, RT-PCR) PMID:11944891
- Parp12: (TS28, knock-in reporter) PMID:24194600
- Psap (prosaposin): (TS28, RT-PCR)
- Iqub: (TS28, knock-in reporter) PMID:24194600
- Wtip: (TS28, knock-in reporter) PMID:24194600
- Ngf: (TS28, RT-PCR)
- Btnl2: (TS28, RT-PCR) PMID:10803852
- Ikzf5: (TS28, knock-in reporter) PMID:24194600
- Bmp4: (TS22, RNA in situ) PMID:7589793
- Edn2: (TS28, knock-in reporter) PMID:24194600
- Pepd: (TS28, RT-PCR)
- Nefl: (TS28, RT-PCR)
- Drd4: (TS28, RT-PCR)
- Scn9a: (TS28, RT-PCR) PMID:22875929
- Sem1: (TS28, RT-PCR)
- Mmp7: (TS28, RT-PCR)
- Hddc3: (TS28, knock-in reporter) PMID:24194600
- Gng13: (TS28, RT-PCR) PMID:24367558
- Ppox: (TS28, RT-PCR)
- Ccnd2: (TS28, RT-PCR)
- Th: (TS23, immunohistochemistry) PMID:29192291
- Slc3a1: (TS28, knock-in reporter) PMID:24194600
- Pdlim7: (TS26, knock-in reporter) PMID:24278323
- Trpc6: (TS28, knock-in reporter) PMID:24194600
- H2-D1: (TS28, RT-PCR)
- Snph: (TS28, knock-in reporter) PMID:24194600
- Arhgef12: (TS28, knock-in reporter) PMID:24194600
- Fzd5 (frizzled class receptor 5): (TS28, knock-in reporter) PMID:24194600
- Nudt14: (TS28, knock-in reporter) PMID:24194600
- Thbd: (TS28, knock-in reporter) PMID:24194600
- Mcoln1: (TS28, RT-PCR) PMID:25521295
- Ap4e1: (TS28, knock-in reporter) PMID:24194600
- Cftr: (TS28, RT-PCR)
- Cdc73: (TS28, western) PMID:18212049; (TS28, RT-PCR) PMID:18212049
- Trpc5: (TS28, knock-in reporter) PMID:24194600
- Gucy2c: (TS28, northern) PMID:8780725
- Ang: (TS28, knock-in reporter) PMID:24194600
- Mme: (TS28, RT-PCR)
- Atg9b: (TS28, knock-in reporter) PMID:24194600
- Pon3: (TS28, RT-PCR)
- Npsr1: (TS28, knock-in reporter) PMID:24194600
- Parp1: (TS28, RNA in situ) PMID:18069692
- Plekha8: (TS28, knock-in reporter) PMID:24194600
- Mest: (TS28, RT-PCR) PMID:9601990; (TS25, RT-PCR) PMID:9601990
- Htr7: (TS28, RT-PCR)
- Gnpda2: (TS28, knock-in reporter) PMID:24194600
- Percc1: (TS22, RNA in situ) PMID:31217582
- Izumo1r: (TS28, knock-in reporter) PMID:24194600
- Oprl1: (TS28, RT-PCR)
- Rufy3: (TS28, knock-in reporter) PMID:24194600
- Mthfsd: (TS23, immunohistochemistry) PMID:42202986
- Stk26: (TS28, knock-in reporter) PMID:24194600
- Stat5a: (TS28, RT-PCR)
- Calb1: (TS22, immunohistochemistry) PMID:1286620; (TS25, immunohistochemistry) PMID:1286620; 1 more
- Mtcp1: (TS28, RT-PCR)
- Mapk3: (TS28, RT-PCR)
- Hnf1b: (TS23, immunohistochemistry) PMID:11934848
- Gas6: (TS28, knock-in reporter) PMID:24194600

Further genes annotated to more specific terms (65):
- Cdh17 (cadherin 17)
- Slc4a10 (solute carrier family 4, sodium bicarbonate cotransporter-like, member 10)
- Bmpr1a (bone morphogenetic protein receptor, type 1A)
- Foxa2 (forkhead box A2)
- Sct (secretin)
- Alk (anaplastic lymphoma kinase)
- Pou2f3 (POU domain, class 2, transcription factor 3)
- St18 (suppression of tumorigenicity 18)
- Dact1 (dishevelled-binding antagonist of beta-catenin 1)
- Mdk (midkine)
- Pla2g1b (phospholipase A2, group IB, pancreas)
- Ntf3 (neurotrophin 3)
- Nedd1 (neural precursor cell expressed, developmentally down-regulated gene 1)
- Fgfbp1 (fibroblast growth factor binding protein 1)
- Muc16 (mucin 16)
- Ceacam1 (CEA cell adhesion molecule 1)
- Sfi1 (Sfi1 homolog, spindle assembly associated (yeast))
- Mir200b (microRNA 200b)
- Liph (lipase H)
- Cyp26a1 (cytochrome P450, family 26, subfamily a, polypeptide 1)
- Atp5po (ATP synthase peripheral stalk subunit OSCP)
- Sinhcaf (SIN3-HDAC complex associated factor)
- Onecut2 (one cut domain, family member 2)
- Klf5 (Kruppel-like transcription factor 5)
- Extl3 (exostosin-like glycosyltransferase 3)
- Gpx7 (glutathione peroxidase 7)
- Gata6 (GATA binding protein 6)
- Appl2 (adaptor protein, phosphotyrosine interaction, PH domain and leucine zipper containing 2)
- Clu (clusterin)
- Alox5 (arachidonate 5-lipoxygenase)
- Sp1 (trans-acting transcription factor 1)
- Gja1 (gap junction protein, alpha 1)
- Trim2 (tripartite motif-containing 2)
- Dclk1 (doublecortin-like kinase 1)
- Reg3b (regenerating islet-derived 3 beta)
- Reg3g (regenerating islet-derived 3 gamma)
- Smad3 (SMAD family member 3)
- Cldn8 (claudin 8)
- Adam12 (ADAM metallopeptidase domain 12)
- Adamts10 (ADAM metallopeptidase with thrombospondin type 1 motif 10)
- Stau1 (staufen double-stranded RNA binding protein 1)
- Rbm19 (RNA binding motif protein 19)
- Ghrl (ghrelin)
- Atp1b1 (ATPase, Na+/K+ transporting, beta 1 polypeptide)
- Sema4g (sema domain, immunoglobulin domain (Ig), transmembrane domain (TM) and short cytoplasmic domain, (semaphorin) 4G)
- Mir205hg (Mir205 host gene)
- Podn (podocan)
- Tacstd2 (tumor-associated calcium signal transducer 2)
- Ctnna1 (catenin alpha 1)
- Syt1 (synaptotagmin I)
- Clic6 (chloride intracellular channel 6)
- Pdgfra (platelet derived growth factor receptor, alpha polypeptide)
- Ets2 (Ets proto-oncogene 2, transcription factor)
- Tph1 (tryptophan hydroxylase 1)
- Pitx2 (paired-like homeodomain transcription factor 2)
- Spry2 (sprouty RTK signaling antagonist 2)
- Fhod3 (formin homology 2 domain containing 3)
- Aldh1a2 (aldehyde dehydrogenase family 1, subfamily A2)
- Arf4 (ARF GTPase 4)
- Scube3 (signal peptide, CUB domain, EGF-like 3)
- Akr1c6 (aldo-keto reductase family 1, member C6)
- Fgfr2 (fibroblast growth factor receptor 2)
- Rbm8a2 (RNA binding motif protein 8A2)
- Map3k7 (mitogen-activated protein kinase kinase kinase 7)
- Sfrp1 (secreted frizzled-related protein 1)
